TG(16:0/22:2(13Z,16Z)/22:2(13Z,16Z))
Homo sapiens, Harmonizome dataset HMDB Metabolites of Enzymes

Link: http://www.hmdb.ca/metabolites/HMDB44407
Set type: metabolite
Association: protein-metabolite associations by manual literature curation
Measurement: association by literature curation

Genes (34):
MOGAT1, APOA5, CPT2, MOGAT2, MOGAT3, APOB, CD36, APOE, PNPLA4, DGAT1, CES1, MGLL, LIPA, CETP, LIPG, APOA4, APOA1, APOC3, LIPE, CPT1A, P4HB, PNLIP, LIPF, SLC27A1, LIPC,
PNLIPRP1, CEL, LPL, MTTP, CPT1B, PLB1, PNLIPRP2, DGAT2, PNPLA3
